ZNF559 (zinc finger protein 559)
Homo sapiens, ChEA3 tissue library, upper GI

Content: genes co-expressed with the factor in samples of this tissue

Co-expressed genes (300):
AL121578.7, GXYLT2, PTCH1, A1BG, LUZP4P1, AC098824.6, RP11-420A21.1, RP11-382N13.1, PLEKHH2, H3P44, RP11-1396O13.2, RPS2P44, OR7E128P, AC002075.4, PTGER1, CALU, RPL7P41, ALKBH1, AC006335.11, CPNE5, SMYD4, AC004076.7, PFDN5, SYT12, HIGD1AP17,
ATP1B2, AC131263.1, CTA-268H5.9, AC005251.3, ITGB3BP, TDRD6, ABHD18, KAT6A, RPL5P30, CDCA7L, HERC4, NKTR, KRT18P55, EIF3F, RP11-170N16.2, RPS29, TCERG1, CDKL1, PAG1, CLEC4M, RNF144A, RP11-15H20.2, PF4V1, AC007899.3, RP3-337H4.6,
ZNF425, TPM3P4, SDAD1, CARM1LP, RARS1P1, ARHGAP28, DKKL1, TOP3A, RPL39P18, COLEC12, HNRNPA1P10, CENPK, MYH4, RPL36AP10, C17orf75, CREB3L2, KIF25, COL13A1, HYI, ZNF224, SUV39H2, IRF4, ENAM, C21orf58, COQ2,
FPGT-TNNI3K, UGT2A1, GUCY1B1, AC005229.7, MIS18A, HSPA8P16, RP11-190C22.1, RP4-758J24.4, ARHGAP33, ARHGAP15, CHCHD7, POU5F1P5, AC021016.7, RPL7, CNTNAP3P1, ABC7-42418200C9.1, MFAP1, PNLIPP1, VHL, RP11-162A12.3, DPH1, KCTD13, DNASE1, SLC2A9, NXF4,
COL1A1, PRSS37, RP11-75L1.2, RPS15A, LMBRD2, PABPC1P8, LSAMP, TMEM260, DNAAF9, EPB41L2, RPL11, IKBIP, HNRNPDL, PABPC1P7, DNAJC19P1, RP11-820I16.2, CHORDC2P, RP11-606M12.1, AC073069.2, MED30, ENPP2, RP11-1281K21.1, CDH11, PAPOLB, TIA1,
ESF1, RP11-241F15.7, ATP6V1F, IGDCC4, DNAH2, RPL18A, ADAMTS16, MDK, SPDYE3, COX7A2L, ZIM2, RIMS1, CCDC102B, KNOP1P4, COPZ2, RP11-383G6.4, MRPS21, CTTNBP2, RPS6KL1, RPS18, CNOT8, AC005786.3, SMOC1, CLEC3A, TRAPPC13P1,
H1-8, MTRNR2L12, AC009967.3, RNF103-CHMP3, ZCCHC9, RP11-368N21.1, MKRN9P, GPRASP2, ERCC1, NFYAP1, PNPT1P1, PFN1P9, RP11-155G14.1, RP11-266L9.4, ZNF711, RP4-740C4.5, CYTL1, ZPR1P1, MCMDC2, RPL37, ARHGAP24, TSPYL6, ZCCHC10, FKBP14, CRTC1,
SBF2, AC023283.1, THYN1, MOSMO, NPM1P13, RP1-34B20.4, TTC38, TRDMT1, GPR12, LSM8, ZNF256, RP11-298C3.2, ZNF212, CSPG5, RP11-1281K21.10, UBXN2A, RP11-22B10.3, MEST, GLT8D1, MRPL49P1, TAS2R30, PCDH18, PRAMEF1, ACSM2A, PLEKHH3,
SAE1, RP11-301G23.1, CCL26, S1PR5, DDX46, HIKESHI, SLC17A8, RPS27, RPS4XP8, DOCK8-AS1, CBX8, BIVM, RPS15, HES4, VN1R80P, BOLA2B, TM6SF2, COL5A1, RPL10, CRTAM, NEK1, CD248, RPL30P11, RPL7AP65, PCOLCE,
BAZ2B, TNXA, RPL3P4, SETDB2, OR7D2, ZNF843, GAB1, GOLGA6L22, TBX19, HMGB1P21, ACTR6, CYB5R5, RP13-198D9.4, TLL2, GSTT4, IER2, SRRM1P2, GULP1, RPSAP8, RP11-269C4.1, GUSBP5, F2RL3, PRSS55, RPS9, GASK1A,
DCUN1D4, PLSCR4, CLTRN, CETN3, RP11-621K7.1, ANKMY1, ZNF527, ITGA11, RPL21P132, CNDP1, RP11-456P18.2, RPL23, GPX4, PGBD5, PMS1, RP11-824M15.3, CCDC30, RPL9P18, TMEM117, FLI1, CAPRIN2, NR2F2, ZNF610, ABI2, IHO1,
GLRA1, PTCD1, SULT1C4, PFDN2, RNF24, ABRA, TOMM6, PTMAP1, STKLD1, RPL13A, GRID2, COL14A1, SLF2, CTD-2349P21.1, CNBD1, RPL21P28, MROH8, P2RY11, FOXF1, UBE2Q2P2, RP11-478C6.2, ZNF493, TRMT10A, MARCKSL1P2, TDP1
